Organism: Rattus norvegicus
Source: Reactome, Enrichment Map gene sets
Note: members projected from human orthologs

Genes (4):
- Maoa (monoamine oxidase A)
- Maob (monoamine oxidase B)
- Paox (polyamine oxidase)
- Smox (spermine oxidase)

Pathway: Amine Oxidase reactions
Identifier: R-RNO-140179.1
